TAOK2 (TAO kinase 2)
Homo sapiens, KEA3, prePPI library

Content: binding partners predicted by PrePPI

Interacting proteins (860):
EEF2K, PARD3, EEF1D, CDKL5, FES, MYH10, ILK, PRKCB, CDC42EP4, PHKG2, TAOK1, CSK, DNAJC2, GRK1, CAMK2B, PRKAR1A, CDK4, MAP4K4, RPTOR, LAMA5, GSK3A, RNF31, SRC, MARK2, HTT,
KDM4B, MAP2K1, CASP10, GIT1, CDC42BPG, AR, PPARG, SORBS3, NFKBIL1, APBA1, PKN1, CLN3, VAV3, LTBR, MAP4K5, MIB2, NPHP1, MEN1, SCYL1, PRKAR2B, PKIB, GGA1, ICMT, PSMD10, PAK6,
PICK1, PEAK1, ESYT2, SIK1, NKX2-1, GRM4, EGFR, PEX16, FLNA, ESR2, SH2B1, TRAF2, PARD6A, MAPK11, FUT8, ACTN1, TLK1, IQSEC1, SNRK, EXOC4, TEK, STRADB, MAPKAPK2, PNPLA6, TAOK2,
TSC2, MAVS, SIN3A, THY1, MAPK14, RASA1, JAK3, BTK, MAP2K7, CD151, RELA, INSR, GIT2, FRS2, PRKCA, ACVR1, MAPK10, CSNK2A1, MAST4, CDC42BPB, ITGB2, NOTCH2, PEX3, ITGB3, MYH14,
MCM3AP, LAMA3, TRIP10, CDK8, SSR2, LRP5, TRAF6, GNAT1, MAST1, NCK1, RBL2, TMEM161A, TTBK1, CCNE1, APOBEC3G, ACAP1, AKT2, VAV2, GNAZ, MAPK4, DMPK, ADORA1, PRKCG, PACS1, CAMK2D,
ABL2, YWHAH, CDC42SE2, PHIP, RPS6KL1, RTP4, STK3, HRAS, TIAM1, SOX2, RHOU, KMT2D, TAB1, TIE1, NEBL, NCOR1, GAB2, RPGRIP1L, PAK4, RPS6KC1, DAG1, PTPRF, STAT5A, ERBB4, ERBB3,
MATK, RTEL1, DVL3, CCDC85B, VDR, MAP2K4, CAMK2G, MARK1, WNT16, MDFI, ANXA7, MAP2K6, TRAF5, NTRK3, NUMBL, MAP3K15, CELSR2, DSTYK, TGFB1, MARK4, SPTA1, EIF2AK1, PAK3, DLG4, JAK2,
ITGA6, ULK3, NENF, TNIK, ELK1, MYH9, SHROOM2, TGFBR1, STK10, GNAO1, FBLIM1, ERN1, STRN, AP2A1, SEMA3F, ACTN2, PDPK1, DVL1, MAST3, CACNB1, GRB10, ATM, DCC, BCAR1, ATP10A,
PRKD3, AKT1, STK4, HSP90AA1, PRKCQ, GRK6, PLCG2, MAP3K6, TSSK2, MUL1, GJA4, COL26A1, MAP3K5, CHRNB2, BAZ1B, GNAI2, UBE3A, INPPL1, ALDOA, HERC2, TRIB2, RBCK1, INPP5D, CACNA1A, RCHY1,
ARVCF, ACVR1B, TESK1, CRK, STRN4, PRKAR1B, EIF2AK3, FN1, TRIM28, NPM1, DLG1, PAK2, PLXNB1, MYLK2, FYN, LATS1, CARD10, NOS1, NCOR2, ACVR2A, MAPK8IP2, OGFR, UIMC1, GRB2, LRRK2,
TIMM10, PIM2, EXTL3, DUSP10, PTPN11, INSRR, NPR1, NFKBIB, PLK1, ATXN2L, TNPO2, TNFSF11, RHOJ, MARK3, PEX26, CCND2, LCK, MAPK6, NOD2, ADRA1A, VRK3, ABTB2, NFKBIA, STK26, BRSK2,
PSMD1, CDC42EP2, MAP3K13, NCKIPSD, ACVRL1, CDK9, TRAF1, PRKD1, STK16, RPS6KA4, TRIB3, STK36, KIFC3, STRADA, MAPK3, NF2, COPB1, RTN4, YBX3, GRK2, CDK2, TNF, CDH4, ACVR2B, GAK,
ERCC6, SRP72, MKNK1, LIMK1, PRKD2, ITGA7, TLR3, TSC1, RPS6KB2, TLR9, SEC62, PPFIA2, MLLT1, PALM, CD2AP, OTUD7B, APBB1, HSF1, SEMA4C, CISH, GRK4, DGKI, BRCA1, SIPA1, AP3D1,
USP39, PAK5, PSKH1, GNB2, CFLAR, MAPRE1, OGA, MAPK9, SOCS2, TERF2, PKIA, PRP4K, ITK, VEGFB, PDGFRA, CCNT1, BRD4, BCL2L1, TLN1, EPHB6, TP53, FGF2, PRKACG, MAPKAPK5, SCRIB,
IL1B, MADD, H2AX, RIPK2, MAPRE3, ABI1, STAT3, KDR, JAKMIP1, SRF, FOXO1, RHOQ, FGFR1, KIT, STAT1, SKAP1, KLHL12, TONSL, ARHGAP6, MAPK7, CLTC, LAMC1, HGS, KATNB1, CCNK,
ING5, DLC1, GNA12, SMARCC2, POM121, CDK10, KRT14, TNS3, DOK4, ARRB1, CTNNA1, IRAK1, PLD2, ANKRD52, CD27, TRAF4, SH2D3A, IPO13, ZFYVE9, UHMK1, TNK1, TRPM7, RPS6KB1, ARAP1, POLR2A,
XPO6, PRKG1, BCL2L11, IRS1, BAIAP2, SQSTM1, BRSK1, SH2B2, CAMKK1, AKT3, MAPT, AP1B1, TOM1L2, CRKL, CDK6, PRKAB1, DAPK2, NLGN2, SOCS7, ROCK1, PIM1, CSNK1G2, CDC37, ARHGEF11, DHX37,
AXIN1, TLN2, CCNF, DUSP3, RHOA, TLR4, MAP3K7, UBD, AMOT, F2R, PRKAG1, TESK2, EPHA3, DAPK3, MAP4K3, VAV1, ADRB2, CASP3, PEBP1, GJA5, CCNG1, CDKN2C, BRAF, DYRK1A, TEC,
HNRNPAB, GIPC1, LMNA, PTK2, PDGFRB, NUAK2, NEK11, ARHGEF2, TPD52L1, LAMB3, EZR, ARAP3, ITPR3, STK35, PALM2AKAP2, SHC3, SNCA, JUP, KISS1R, TNFRSF1A, HIPK4, ACTN4, MEPCE, MAPK8IP1, RBM14,
WDTC1, NLK, CDKL2, SH3RF1, FGD1, PLS3, CDK5R2, NEK6, PLEKHA7, PLEC, SFN, CHEK1, GNAQ, MAP2K5, ALK, FGD2, TRIOBP, NCF1, HDAC6, LYN, MAP4K1, CARD9, JAK1, VCAM1, ADAM9,
BAP1, NRG1, GJA1, GNB1, YWHAB, PRKAA1, INF2, SIRT1, CD44, EPHB4, TUBA4A, CDK1, PKN3, PRKACB, BCL9L, CDK7, IKBKG, ATN1, SSR1, CDKN2D, DAXX, ITGB4, MAP2K2, TRAF7, PSKH2,
SMURF1, YWHAZ, SORBS1, BMX, NEK9, CCNA2, DCLK2, PKIG, PIK3R2, STK25, DVL2, CDKN2A, TRPV4, FSCN1, LRP1, RBBP7, TUBA1A, STAT5B, SOCS1, VCL, TJP1, TP73, PINK1, CDK5, MAPK8IP3,
PRKACA, FGF19, BTRC, VCP, MINK1, GNA15, CTNNB1, CREBBP, DYNC1I2, PKD1, PTK2B, ADCY9, KRT5, MAP3K20, PSEN1, ZAP70, MAP3K3, DMWD, ULK2, KSR2, GRM1, PTEN, SPEG, PPP5C, CIT,
STK40, CDC42EP1, TAOK3, DUSP4, LATS2, SCAP, PIK3R4, MRE11, GADD45G, PRKCE, GNAS, IL26, STUB1, BARD1, ADAM15, RXRA, PKMYT1, TRIO, PHLDA3, CCND1, ACVR1C, WDR33, BCAM, MMP14, MAPK12,
CDK18, PRKDC, PARP1, HNF4A, CDKN1A, TNK2, ARHGAP17, AAK1, FLT1, MAP3K12, MTOR, EPHA4, GNA13, GRK3, YWHAQ, MAP3K14, HDAC3, CARTPT, MAPKBP1, MAPK8, EPHA5, SMARCA4, EPHA2, IRAK2, FOXO4,
PLK3, PDLIM7, SMG5, BCL2, SOCS3, GPS2, HIPK2, CAMK1, ITGA4, PLEKHG5, CASP8, RAC1, IGF1R, ARRB2, APP, IL1A, BABAM1, ANAPC2, PLK2, ACTN3, DNAI2, DYRK1B, MAP4K2, TGFBR2, CC2D1A,
CALR, CUL3, GDF2, MAST2, ATR, CDC42BPA, CAMKV, ENO1, PPP2CA, PALMD, PPP2R1A, NOTCH1, PPARD, KALRN, TRAM1, PDCD4, ELAVL1, PXN, NRBP1, PKM, GGA3, ARHGDIA, DNM2, SHROOM3, SIK3,
STAM2, STK11, PPP1R9B, TUBB, PCBP2, GAS7, SBNO2, SH2D3C, LAMC2, MAP3K21, EDA2R, GPR55, MAP2K3, ESR1, PRKCZ, PIP5K1C, ERN2, TGFB2, SRP14, THBS1, ADD1, IKBKB, MYLK, STK38, ROCK2,
TGFB3, DBNL, LRRK1, CDK5R1, BMPR2, KAT5, NEK3, RARG, CSNK2A3, TSSK6, FGFR2, EP300, CSNK1E, YWHAE, TFAP4, FOXM1, RTP3, TIMM10B, PPFIA1, LIM2, RAF1, CAMK2A, SRPRA, NOTCH3, IGFBP4,
EPHB1, YWHAG, PRKAR2A, HSPA5, ULK1, ANKRD54, FZR1, HSP90AB1, RB1, MMS19, ERBB2, CSNK1A1, MPZ, EPHA7, GSK3B, ARAF, INTS1, FKBP1A, SDCBP, MAP3K10, PRKAA2, RBL1, MAP3K11, KCTD13, AGRN,
NPHP4, MAP3K4, SYK, MYC, NPHS1, NEK10, DUSP9, RYK, TRIP6, NEK8, MDM2, CDK11A, BMP4, DAB2, ARHGEF6, CCNY, HCLS1, FGFR3, MSN, MAP3K2, TNKS2, STAT6, RPS6KA1, LIMK2, SMAD3,
STXBP5L, AURKA, MAP3K9, GADD45B, PAK1, TRIB1, PLXNA3, NPR2, PML, SRP9, WWC1, KPNA6, CDC42SE1, STK24, THRA, MAPK1, ARHGEF1, NISCH, NUMB, SPTBN1, ARHGEF18, CAMKK2, STK17A, COL17A1, GNA11,
ROR2, EGF, ITGA5, SFPQ, RAD23B, MAP3K1, CCNB1, DCLK1, CHUK, DGKZ, PSMD4, CDKN2B, HIRA, CDK11B, HDAC7, ABL1, GRK5, ARL6IP1, RIPK1, SHC1, NUMA1, EPHB2, MID1, NCK2, EPHB3,
CLK3, MEGF10, PHKG1, NONO, NOTCH4, FASLG, IKBKE, KSR1, CD8A, RHOC, MKNK2, CCND3, HIPK3, RET, SDC4, PRKCI, APC, TERF1, BCAP31, SMAD7, BMPR1B, FGF12, WDR7, SPTAN1, CELSR1,
CAMSAP3, EPB41L5, PRKCD, NOD1, CSNK1D, HDAC1, PTPRK, SPHK2, ITSN1, AJUBA
